MBF transcription complex
Candida dubliniensis CD36, Gene Ontology annotations

A protein complex that binds to the Mlu1 cell cycle box (MCB) promoter element, consensus sequence ACGCGN, and is involved in regulation of transcription during the G1/S transition of the cell cycle. In Saccharomyces, the complex contains a heterodimer of the DNA binding protein Mbp1p and the activator Swi6p, and is associated with additional proteins known as Nrm1p, Msa1p, and Msa2p; in Schizosaccharomyces the complex contains Res1p, Res2p, and Cdc10p.

Identifier: GO:0030907
Synonyms: DSC1 transcription factor complex; MBF; Mlu1-box binding factor
Parent terms: is a RNA polymerase II transcription regulator complex
Aspect: cellular component
Evidence codes: IEA electronic annotation

Genes annotated directly (1):
- SWI4 (SBF complex DNA-binding subunit): part of, IEA
